Diffuse nuclear cataract
Homo sapiens, Human Phenotype Ontology gene annotations

Opacity of the entire lens nucleus.

Identifier: HP:0007657
Parent terms: is a Nuclear cataract

Genes with this phenotype in their diseases (1):
- VIM (vimentin): cataract 30 (OMIM:116300, 1/1)
